# spike

Organism: Homo sapiens
Source: Harmonizome dataset GeneRIF Biological Term Annotations
Set type: biological term
Association: gene-biological term associations from literature-supported statements describing functions of genes
Measurement: association by literature curation

An elongated inflorescence similar to a raceme but having the flowers sessile on the main axis. (BRENDA Tissue and Enzyme Source Ontology, BTO_0001278)

Genes (20):
ACE2, ADAM17, ANPEP, BCL2, BDNF, CCL2, CD209, CYC1, EZR, FURIN, IGF1, IL10, KCNC4, MBL2, NEWENTRY, NPC1, PTPN22, SCN1A, TMPRSS11D, TNF
